LINC02522
Homo sapiens, Enrichr library lncHUB lncRNA Co-Expression

Set type: genes whose expression correlates most with the named gene across public RNA-seq samples
Resource: https://amp.pharm.mssm.edu/lnchub/

Genes (100):
- AACS (acetoacetyl-CoA synthetase)
- ABCC11 (ATP binding cassette subfamily C member 11)
- ABCC12 (ATP binding cassette subfamily C member 12)
- ACSL3 (acyl-CoA synthetase long chain family member 3)
- ACSM1 (acyl-CoA synthetase medium chain family member 1)
- AKR1B15 (aldo-keto reductase family 1 member B15)
- ALCAM (activated leukocyte cell adhesion molecule)
- ALDH3B2 (aldehyde dehydrogenase 3 family member B2)
- ALOX15B (arachidonate 15-lipoxygenase type B)
- APOD (apolipoprotein D)
- ATP1A4 (ATPase Na+/K+ transporting subunit alpha 4)
- AZGP1 (alpha-2-glycoprotein 1, zinc-binding)
- CCDC15 (coiled-coil domain containing 15)
- CCDC47 (coiled-coil domain containing 47)
- CEP290 (centrosomal protein 290)
- CLEC4C (C-type lectin domain family 4 member C)
- CLPSL1 (colipase like 1)
- CYP2R1 (cytochrome P450 family 2 subfamily R member 1)
- DAZL (deleted in azoospermia like)
- DHRS2 (dehydrogenase/reductase 2)
- ELOVL5 (ELOVL fatty acid elongase 5)
- FAM47A (family with sequence similarity 47 member A)
- FASN (fatty acid synthase)
- FDFT1 (farnesyl-diphosphate farnesyltransferase 1)
- FKBP5 (FKBP prolyl isomerase 5)
- FTSJ3 (FtsJ RNA 2'-O-methyltransferase 3)
- GCNT2 (glucosaminyl (N-acetyl) transferase 2 (I blood group))
- GLYATL1B (glycine-N-acyltransferase like 1B)
- GRAMD2A (GRAM domain containing 2A)
- GSTM5 (glutathione S-transferase mu 5)
- GSTT2 (glutathione S-transferase theta 2 (gene/pseudogene))
- GSTT2B (glutathione S-transferase theta 2B)
- GUSB (glucuronidase beta)
- H1-2 (H1.2 linker histone, cluster member)
- H2AC11 (H2A clustered histone 11)
- H2AC8 (H2A clustered histone 8)
- H2BC12 (H2B clustered histone 12)
- H2BC26 (H2B clustered histone 26)
- H2BC8 (H2B clustered histone 8)
- H3-3B (H3.3 histone B)
- H3-4 (H3.4 histone, cluster member)
- H4C8 (H4 clustered histone 8)
- HEATR4 (HEAT repeat containing 4)
- IDI1 (isopentenyl-diphosphate delta isomerase 1)
- IGSF22 (immunoglobulin superfamily member 22)
- INTS2 (integrator complex subunit 2)
- IQCF1 (IQ motif containing F1)
- JPT1 (Jupiter microtubule associated homolog 1)
- KLHL13 (kelch like family member 13)
- LINC03040 (long independently transcribed non-coding RNA 3040)
- LLPH (LLP homolog, long-term synaptic facilitation factor)
- MKRN1 (makorin ring finger protein 1)
- MPV17L (MPV17 mitochondrial inner membrane protein like)
- MS4A18 (membrane spanning 4-domains A18)
- MUCL1 (mucin like 1)
- MYOM2 (myomesin 2)
- NHERF1 (NHERF family PDZ scaffold protein 1)
- NOTO (notochord homeobox)
- NSUN2 (NOP2/Sun RNA methyltransferase 2)
- OLFML3 (olfactomedin like 3)
- OR2B6 (olfactory receptor family 2 subfamily B member 6)
- OR2J3 (olfactory receptor family 2 subfamily J member 3)
- PARP16 (poly(ADP-ribose) polymerase family member 16)
- PNLIPRP3 (pancreatic lipase related protein 3)
- PNMA6E (PNMA family member 6E)
- PRR23D1 (proline rich 23 domain containing 1)
- PRR23D2 (proline rich 23 domain containing 2)
- PSMC5 (proteasome 26S subunit, ATPase 5)
- PXMP4 (peroxisomal membrane protein 4)
- RBM46 (RNA binding motif protein 46)
- RLN3 (relaxin 3)
- RNASE12 (ribonuclease A family member 12 (inactive))
- RRP7A (ribosomal RNA processing 7 homolog A)
- SC5D (sterol-C5-desaturase)
- SCP2 (sterol carrier protein 2)
- SERHL2 (serine hydrolase like 2)
- SIGLEC15 (sialic acid binding Ig like lectin 15)
- SLC15A5 (solute carrier family 15 member 5)
- SLC2A14 (solute carrier family 2 member 14)
- SLC38A1 (solute carrier family 38 member 1)
- SLCO1B3-SLCO1B7 (SLCO1B3-SLCO1B7 readthrough)
- SLCO1B7 (solute carrier organic anion transporter family member 1B7 (putative))
- SMARCD2 (SWI/SNF related BAF chromatin remodeling complex subunit D2)
- SPINK8 (serine peptidase inhibitor Kazal type 8 (putative))
- SRD5A1 (steroid 5 alpha-reductase 1)
- SULT1C3 (sulfotransferase family 1C member 3)
- TLK2 (tousled like kinase 2)
- TLR7 (toll like receptor 7)
- TMBIM4 (transmembrane BAX inhibitor motif containing 4)
- TMEM86A (transmembrane protein 86A)
- TRIM36 (tripartite motif containing 36)
- UGT2B11 (UDP glucuronosyltransferase family 2 member B11)
- UGT2B28 (UDP glucuronosyltransferase family 2 member B28)
- ZNF107 (zinc finger protein 107)
- ZNF518B (zinc finger protein 518B)
- ZNF606 (zinc finger protein 606)
- ZNF626 (zinc finger protein 626)
- ZNF705D (zinc finger protein 705D)
- ZNF728 (zinc finger protein 728)
- ZNF98 (zinc finger protein 98)
